Organism: Homo sapiens
Source: Probes & Drugs

Targets (17):
- GABRE (gamma-aminobutyric acid type A receptor subunit epsilon): biochemical pActivity 6.21
- GABRA2 (gamma-aminobutyric acid type A receptor subunit alpha2): biochemical pActivity 6.21
- GABRA3 (gamma-aminobutyric acid type A receptor subunit alpha3): biochemical pActivity 6.21
- GABRD (gamma-aminobutyric acid type A receptor subunit delta): biochemical pActivity 6.21
- GABRQ (gamma-aminobutyric acid type A receptor subunit theta): biochemical pActivity 6.21
- GABRB2 (gamma-aminobutyric acid type A receptor subunit beta2): biochemical pActivity 6.21
- GABRG2 (gamma-aminobutyric acid type A receptor subunit gamma2): biochemical pActivity 6.21
- GABRB1 (gamma-aminobutyric acid type A receptor subunit beta1): biochemical pActivity 6.21
- GABRB3 (gamma-aminobutyric acid type A receptor subunit beta3): biochemical pActivity 6.21
- GABRG3 (gamma-aminobutyric acid type A receptor subunit gamma3): biochemical pActivity 6.21
- GABRA1 (gamma-aminobutyric acid type A receptor subunit alpha1): biochemical pActivity 6.21
- GABRP (gamma-aminobutyric acid type A receptor subunit pi): biochemical pActivity 6.21
- GABRA6 (gamma-aminobutyric acid type A receptor subunit alpha6): biochemical pActivity 6.21
- GABRA5 (gamma-aminobutyric acid type A receptor subunit alpha5): biochemical pActivity 6.21
- XK (X-linked Kx blood group antigen, Kell and VPS13A binding protein): biochemical pActivity 4.49
- GABRG1 (gamma-aminobutyric acid type A receptor subunit gamma1): biochemical pActivity 6.21
- GABRA4 (gamma-aminobutyric acid type A receptor subunit alpha4): biochemical pActivity 6.21

Compound: PD179831
